Organism: Homo sapiens
Source: DSigDB
Evidence: text mining of abstracts

Genes named with it (41):
- ACKR5 (atypical chemokine receptor 5): PMID 23089279, 21284481, 21284481, 24686456, 24287563, 24559154
- AKR1B1 (aldo-keto reductase family 1 member B): PMID 23747692, 24663124, 20357271, 21442234, 21442234, 21963864
- BCL2 (BCL2 apoptosis regulator): PMID 21209419, 21367451, 20432442, 23313075, 24307705, 24885667
- BRD2 (bromodomain containing 2): PMID 24290822, 22494674, 23534994, 23534995, 20411328, 24938802
- CASP3 (caspase 3): PMID 21209419, 21976617, 21367451, 24855102, 24307705, 20739670
- CBR1 (carbonyl reductase 1): PMID 23677986, 24654784, 24654784, 21924479, 24733743, 24035605
- DDR2 (discoidin domain receptor tyrosine kinase 2): PMID 22585670, 21786233, 20432442, 20432442, 21757743, 24506284
- DECR1 (2,4-dienoyl-CoA reductase 1): PMID 24305261, 21327719, 23979266, 21575165, 24287563
- EDN1 (endothelin 1): PMID 24917060, 23962212, 21755681, 21575165, 21575165, 22174811
- FGF13 (fibroblast growth factor 13): PMID 22585670, 22174022, 21755680, 24663155, 20432442, 20432442
- HSD17B1 (hydroxysteroid 17-beta dehydrogenase 1): PMID 24659861, 23677986, 23747692, 23876032, 20840669, 20840669
- IGFBP1 (insulin like growth factor binding protein 1): PMID 20160123, 20056670, 23825346, 21270428, 20839316, 22517622
- IL6 (interleukin 6): PMID 23506129, 23506129, 24907931, 23265420, 22614766, 22614766
- INS (insulin): PMID 19954953, 23167274, 23134485, 23298190, 23825346, 23205728
- ISYNA1 (inositol-3-phosphate synthase 1): PMID 21377467, 22865504, 19954424, 23434456, 23434456, 23806889
- MAPK3 (mitogen-activated protein kinase 3): PMID 20551320, 23814012, 20124327, 21774512, 23801328, 23759308
- MMP9 (matrix metallopeptidase 9): PMID 21627458, 20953613, 23778262, 24647589, 23314958, 23740944
- NANS (N-acetylneuraminate synthase): PMID 22516228, 24305194, 24802040, 24305193, 24305325, 24582375
- OPTN (optineurin): PMID 24663155, 23778262, 22594019, 24888736, 24888736, 24647589
- OXTR (oxytocin receptor): PMID 23966904, 21370738, 23664650, 23759308, 23759308, 21755682
- PGF (placental growth factor): PMID 21872307, 21388756, 24041825, 24357663, 24485555, 23996532
- PGR (progesterone receptor): PMID 19524582, 23748180, 24856470, 19934344, 19934344, 20056670
- PLA2G1B (phospholipase A2 group IB): PMID 20626674, 22882596, 22882596, 24095834, 24095834
- PLA2G4A (phospholipase A2 group IVA): PMID 20626674, 23928061, 22882596, 22882596, 20739670, 24095834
- PLXNA3 (plexin A3): PMID 24305194, 22168485, 19541434, 24938802, 21370736
- PPARG (peroxisome proliferator activated receptor gamma): PMID 24403546, 22174022, 21755680, 20154361, 23365414, 23365414
- PRDX2 (peroxiredoxin 2): PMID 20154361, 22265909, 22265909, 21405953, 22967907
- PRL (prolactin): PMID 21872321, 22578618, 23110951, 23279458, 21940119, 21944541
- PROC (protein C, inactivator of coagulation factors Va and VIIIa): PMID 24305194, 24582375, 24305300, 24305259, 24305295, 24305298
- PTGER4 (prostaglandin E receptor 4): PMID 23673269, 19934344, 24884887, 24520096, 22967907
- PTGES (prostaglandin E synthase): PMID 23876032, 23704311, 23704311, 19934344, 24035605, 24035605
- PTGS1 (prostaglandin-endoperoxide synthase 1): PMID 24659861, 22560179, 23801328, 22592497, 22592497, 22592497
- RNASEH2A (ribonuclease H2 subunit A): PMID 22262696, 22262696, 23740080, 23089279, 23089279, 23089279
- ROCK1 (Rho associated coiled-coil containing protein kinase 1): PMID 20551320, 21774512, 23708740, 23009745, 24076962
- SLC25A20 (solute carrier family 25 member 20): PMID 21370738, 22538006, 24076168, 24175548, 24330515, 24297853
- SLCO2A1 (solute carrier organic anion transporter family member 2A1): PMID 23759308, 24695625, 20962043, 20962043, 20357271, 24884887
- SPAG11A (sperm associated antigen 11A): PMID 19934344, 21184198, 24884887, 22654757, 23515290
- TNF (tumor necrosis factor): PMID 24611332, 23524297, 21370737, 21370737, 24019509, 21924479
- TRAPPC9 (trafficking protein particle complex subunit 9): PMID 23390164, 21184198, 23792033, 19943982, 24089379, 24076962
- VEGFA (vascular endothelial growth factor A): PMID 22585670, 22560179, 20825587, 23524297, 20035107, 22614766
- ZNF469 (zinc finger protein 469): PMID 22289222, 23572255, 21376482, 24663157, 23519730

Compound: dinoprost
